GO term: regulation of vitamin D receptor signaling pathway
Species: Bos taurus
Database: Gene Ontology annotations
Description: Any process that modulates the frequency, rate or extent of vitamin D receptor signaling pathway activity.
Identifier: GO:0070562
Synonyms: regulation of VDR signaling pathway; regulation of vitamin D receptor signalling pathway
Parent terms: is a regulation of response to nutrient levels; is a regulation of intracellular signal transduction
Regulates: regulates vitamin D receptor signaling pathway
Child terms with annotated genes: negative regulation of vitamin D receptor signaling pathway (2); positive regulation of vitamin D receptor signaling pathway (4)
Aspect: biological process
Evidence codes: IEA electronic annotation; ISS sequence or structural similarity

Genes annotated directly (1):
- SNW1 (SNW domain containing 1): involved in, ISS; IEA

Further genes annotated to more specific terms (5):
CYP27B1, KANK2, MN1, RXRA, SNAI2
